# Laron syndrome

Organism: Homo sapiens
Source: Enrichr library Rare Diseases GeneRIF Gene Lists
Set type: genes associated with a disease
Resource: https://www.ncbi.nlm.nih.gov/gene/about-generif

Genes (12):
ADIPOQ, GH1, GHR, IGF1, IGFBP3, KCNQ1, PAPPA2, PCBP1, SFPQ, SNRNP70, STAT5B, TXNIP
